Organism: Canis lupus familiaris
Source: Gene Ontology annotations
Aspect: cellular component
Evidence codes: IEA electronic annotation

Genes annotated directly (1):
- CLIP1 (CAP-Gly domain containing linker protein 1): colocalizes with, IEA

Genes annotated directly: located in, IEA (5):
ANKFY1, APPL1, APPL2, CARMIL1, MMP14

GO term: macropinosome
A membrane-bounded, uncoated intracellular vesicle formed by the process of macropinocytosis.
Identifier: GO:0044354
Parent terms: is a pinosome
